# negative regulation of division septum assembly

Organism: Nakaseomyces glabratus CBS 138
Source: Gene Ontology annotations
Aspect: biological process
Evidence codes: IEA electronic annotation

Any process that decreases the frequency, rate or extent of division septum formation. division septum formation is he assembly and arrangement of a septum that spans the plasma membrane interface between progeny cells following cytokinesis.

Genes annotated directly (1):
- CAGL0F06391g: acts upstream of or within, IEA

Further genes annotated to more specific terms (1):
- CAGL0H07535g

Identifier: GO:0010974
Synonyms: negative regulation of division septum formation
Parent terms: is a regulation of division septum assembly; is a negative regulation of cell septum assembly
Regulates: negatively regulates division septum assembly
Child terms with annotated genes: negative regulation of mitotic division septum assembly (1)
